Organism: Schizosaccharomyces pombe
Source: PomBase single-locus phenotype annotations

Genes whose perturbation gives this phenotype (10):
- exo1 (exonuclease I Exo1): exo1delta (deletion, reporter gene assay) PMID:29215009
- ctp1 (CtIP family endonuclease): ctp1delta (deletion, reporter gene assay) PMID:29215009
- alm1 (nucleoporin Alm1): alm1delta (deletion, reporter gene assay) PMID:38917328
- rpn10 (proteasome regulatory particle base subunit RPN10): rpn10delta (deletion, reporter gene assay) PMID:38917328; rpn10delta (deletion, reporter gene assay) PMID:33159083
- slx8 (SUMO-targeted ubiquitin-protein ligase E3 Slx8): slx8-29 (unknown, Not assayed or wild type, reporter gene assay) PMID:33159083
- nup132 (nucleoporin, WD repeat Nup132): nup132delta (deletion, reporter gene assay) PMID:33159083
- rad50 (DNA repair protein Rad50): rad50delta (deletion, cell growth assay) PMID:23093942; rad50delta (deletion, reporter gene assay) PMID:29215009
- rad51 (RecA family recombinase RAD51): rad51delta (deletion, reporter gene assay) PMID:28475874; rad51delta (deletion, cell growth assay) PMID:23093942; rad51-II3A (amino_acid_mutation, Not assayed or wild type, reporter gene assay) PMID:28475874
- nup60 (nucleoporin Nup60): nup60delta (deletion, reporter gene assay) PMID:38917328
- rad52 (DNA recombination mediator Rad52 (previously Rad22)): rad52delta (deletion, reporter gene assay) PMID:28475874; rad52delta (deletion, cell growth assay) PMID:23093942

Phenotype: decreased replication slippage during replication fork processing
A cell phenotype observed in the vegetative growth phase of the life cycle in which the increase in small deletions or duplications ("replication slippage") that normally results from processing arrested replication forks is diminished or abolished.
Identifier: FYPO:0003589
Synonyms: decreased replication slippage during replication fork processing during vegetative growth; reduced replication slippage during replication fork processing
Parent terms: is a abnormal replication fork processing
